Gene list: GPR156 IDG GPCR ARCHS4 coexpression
Species: Homo sapiens
Database: Enrichr library ARCHS4 IDG Coexp
Set type: genes whose expression correlates most with the named gene across public RNA-seq samples
Resource: http://amp.pharm.mssm.edu/archs4

Genes (299):
AC000095.12, AC004987.9, AC130709.1, ACKR5, ACSBG2, ACTL7A, ACTL7B, ACTRT2, ADAD1, ADAM20, ADAM6, AGAP13P, AKAP1, AKAP4, AL121578.7, AL356053.1, ALMS1, ANKRD30BP3, ANKRD53, AXDND1, BNIP3P9, BOD1L2, BPIFA3, BRPF3, C10orf120,
C10orf62, C16orf78, C16orf82, C18orf63, C20orf141, C20orf173, C21orf140, C22orf46P, C2orf78, C3orf22, CABS1, CALHM3, CALR3, CAPZA3, CCDC136, CCDC185, CCDC187, CCDC188, CCDC196, CCDC33, CCDC54, CCDC63, CCDC73, CCNYL2, CFAP144P1,
CH507-42P11.2, CIMAP1D, CKAP5, CLK2P1, CLPB, CPAP, CPNE9, CRISP2, CST13P, CTA-246H3.8, CTB-134H23.2, CTD-2008P7.6, CYP11B1, DCAF1, DCAF4L1, DCAF4L2, DDX4, DMRTB1, DMRTC2, DNAJB8, DRICH1, DUSP21, EIF4BP8, ELOA2, ETNK2,
EVX2, FAM153A, FAM187B, FAM217A, FAM220A, FAM238B, FKBP6, FNDC8, FSCB, FUNDC2P2, GARIN1A, GARIN1B, GARIN2, GARIN3, GARIN5B, GARIN6, GIGYF2, GOLGA6B, GOLGA6C, GOLGA6D, GOLGA6L10, GOLGA6L17P, GOLGA6L2, GOLGA6L22, GOLGA6L3P,
GOLGA6L5P, GOLGA6L6, GOLGA6L7, GOLGA8F, GOLGA8G, GOLGA8T, GTF2IP12, GTF2IP20, H1-7, H1-9P, HNRNPLP2, HOMER2P1, HOMER2P2, HSF5, HSPD1P3, INCA1, IQCF4P, KDM1A, KIF2B, KLF11, KLHL10, KRT18P55, KRT8P14, LELP1, LOXHD1,
LRRC37A6P, LRRC74A, LRTM3, MAEL, MARCHF10, MC5R, MEX3B, MINDY4, MORC1, MROH2B, MROH5, MS4A14, NAA11, NPIPB4, NSUN4, NT5C1B, NUPR2, ODF1, ODF2, OR11K1P, OR2H1, OR4N2, OR7E101P, PCSK4, PGK2,
PLCZ1, PLPPR1, PPP1R2C, PRM2, PRM3, PRNT, PROCA1, PRR30, PRSS37, PRSS58, PSMA8, RAB11FIP5, RAD21L1, RAD51AP2, RGPD3, RGS22, RNASE11, RNASEH1P2, RNF133, RNF148, RNF151, RNF17, RP11-100G15.12, RP11-1023L17.2, RP11-104H15.12,
RP11-114H24.2, RP11-1379J22.7, RP11-160C18.2, RP11-219A15.1, RP11-244K5.6, RP11-249L12.1, RP11-24M17.5, RP11-266L9.3, RP11-294C11.11, RP11-384K6.6, RP11-402G3.5, RP11-403F21.4, RP11-404K5.2, RP11-457D20.2, RP11-483E23.2, RP11-486O13.5, RP11-526D8.7, RP11-527L4.9, RP11-566K19.5, RP11-574M7.1, RP11-578F21.4, RP11-613H2.1, RP11-632K20.6, RP11-767L7.1, RP11-822E23.6,
RP11-823P9.3, RP11-848G14.5, RP11-974F13.5, RP11-98J23.1, RP13-254B10.1, RP5-860F19.8, RRM1, SALL4P7, SAXO1, SEPTIN4, SH3GL3, SIRT2, SLC25A31, SLC6A10P, SLFNL1, SMCP, SMKR1, SOHLH1, SOX30, SPACA4, SPAM1, SPANXN1, SPATA12, SPATA18, SPATA22,
SPATA3, SPATA31A1, SPATA31A3, SPATA31A5, SPATA31A6, SPATA31C1, SPATA31C2, SPATA31D1, SPATA31D3, SPATA31D4, SPATA31D5P, SPATA31E1, SPATA31F1, SPATA31F2P, SPATA32, SPATC1, SPEM1, SPEM2, SPMIP4, SPO11, SPPL2C, SPZ1, STK31, STPG3, SUMO1P1,
SYCP1, TBATA, TBC1D26, TBC1D28, TBC1D29P, TBC1D3G, TBC1D3P1, TCP11, TEKT5, TESK1, TEX12, TEX38, TEX44, TEX55, TEX56P, TLL1, TMCO5A, TMCO5B, TMEM191A, TMEM191C, TNP1, TNP2, TOPAZ1, TPD52L3, TPPP2,
TRIM17, TRIM42, TSKS, TSSK1B, TSSK2, TSSK3, TSSK6, TTLL8, TXNDC2, U51561.1, UBE2U, UBL4B, UBQLN3, UBQLNL, VN1R32P, YY2, ZDHHC19, ZIM2, ZNF28, ZNF473, ZNF541, ZNF628, ZNF705G, ZSWIM2
